Organism: Homo sapiens
Source: ChEA3 tissue library, urinary
Content: genes co-expressed with the factor in samples of this tissue

Co-expressed genes (300):
HGD, SLC28A1, HYAL1, ACOX2, TMEM37, EPHX2, FAAH, SLC6A13, ACMSD, ABHD6, GBA3, MAOB, SLC2A9, SUOX, C1orf115, TTC38, RAB17, CRYL1, ECHDC3, CAT, HAAO, MTARC2, SELENBP1, ALDH1L1, SLC22A11,
SERPINA6, SLC5A9, SLC23A3, GHDC, THNSL2, KHK, CHDH, CDHR2, ACADS, SLC2A5, TMEM176B, PLA2G12B, SLC3A1, ACO2, ANGPTL3, SHMT1, OGDHL, SLC23A1, RBKS, FABP3, FOLR1, USH1C, ACY1, MTFR1L, GALM,
PKLR, IMPA2, GJB1, ABCC6, RBP5, SUSD3, HAO2, FTCD, TMEM176A, DIO1, FUT6, BHMT2, SLC13A2, AQP1, CYP27A1, SLC22A7, HOGA1, SLC47A1, PCCA, CYP4A11, PFKFB2, AGXT2, EHHADH, SLC22A13, AZGP1,
C11orf52, ECH1, CYB5A, CYP4A22, SLC22A5, CNPPD1, ACSS1, FABP1, SLC26A9, GLYAT, UPB1, ADH6, AKR7A3, HPN, TSPAN33, GSTK1, PHYH, RGN, ACAA1, NHERF4, DMGDH, ACSF2, PMM1, SLC22A2, SLC43A2,
ABHD14B, CNDP2, PROC, GIPC2, ADI1, LDHD, SERPINA5, ACSS3, GPD1, CISH, FBP1, ALAD, IL17RB, ACAT1, ENPP6, COLEC11, SLC6A19, TCEA3, AQP7, ACP5, NPL, TCN2, ACAD11, OGDH, CRY2,
ACSM2B, BTD, TMEM174, CLYBL, PBLD, ACY3, XPNPEP2, MSRA, G6PC1, SLC25A42, CRYM, RTKN, BDH2, SLC36A2, SLC39A5, PCK1, MOCS1, SUCLG1, SULT1C2, BBOX1, ACBD4, SLC22A8, TMEM150A, HPD, MINDY1,
CBX7, RENBP, PLG, SLC22A6, ACSM2A, DHRS12, SLC7A7, SLC47A2, CRYAA, DDC, SLC7A9, APOM, SYPL2, TRPV4, ACE2, NAT8, HNF4A, NAPSA, DAO, PIPOX, FMO4, GLYATL1, FCAMR, SGK2, RAMP3,
PDK2, SLC5A10, FXYD2, CIDEB, CLDN10, AZGP1P1, SLC17A1, TCTA, TMEM86A, MLXIPL, GLYCTK, AC009014.3, MIOX, FAM149A, HNF1A, CDHR5, USP2, FBXL5, RAB11FIP3, HDAC11, ACADM, SUSD2, SUCLG2, NPR3, PECR,
CPQ, GPT, CLDN2, HADHB, TEX264, SERPINF2, TKFC, ACSM3, ALDH6A1, ANK2, CLCNKB, ALDOB, TREH, QDPR, CLTRN, AGMAT, GATM, ALDH8A1, TINAG, CTSF, ASB9, SAT2, CXCL14, BSND, ACAD10,
SLC30A2, SARDH, ALDH4A1, RIDA, KLHDC9, CYP8B1, PTH1R, EFHD1, HSD17B14, BHMT, AGXT, ALPL, ABAT, PRODH2, PDZK1IP1, FAM151A, SLC16A4, GGT6, GPAT3, BKGD, TOM1, CSDC2, PEPD, PROZ, NOX4,
RBP4, LAMTOR5, AOX1, ACADSB, SLC13A3, SLC16A9, SMPD1, MYO7B, TMT1A, DPEP1, GLRX, CGNL1, KCNK5, ARHGAP24, SLC16A12, TNFSF12, PC, CMBL, GSTA2, ASB13, ANPEP, AUH, CES2, DHRS4, DDO,
SLC5A11, PCK2, AFM, MRO, RETREG2, ACAD8, SLC1A1, SLC67A1, GSTA1, ENTPD5, ASS1, VDR, PEBP1, PAH, ARSL, RETSAT, GGACT, ECHS1, TNFSF13, HDHD3, HADH, RASSF4, ACOT4, ASL, IYD

Transcription factor: RORC (RAR related orphan receptor C)
